H3K36me3 splenic B cell mm9
Mus musculus, Enrichr library ENCODE Histone Modifications 2015

Set type: genes marked by a histone modification in a cell type, from ChIP-seq
Resource: http://genome.ucsc.edu/ENCODE/downloads.html

Genes (1999):
0610005C13Rik, 0610009L18Rik, 0610030E20Rik, 0610039K10Rik, 1110038B12Rik, 1700001G11Rik, 1700007J10Rik, 1700008J07Rik, 1700012D01Rik, 1700034H15Rik, 1700034P13Rik, 1700048M11Rik, 1700067K01Rik, 1700086O06Rik, 1700094J05Rik, 1700102P08Rik, 1700109H08Rik, 1700120C14Rik, 1700123O20Rik, 2010320M18Rik, 2310011J03Rik, 2310033P09Rik, 2410004B18Rik, 2510002D24Rik, 2610020C07Rik,
2810408A11Rik, 3110040N11Rik, 3200001D21Rik, 4732471J01Rik, 4930455C13Rik, 4930481A15Rik, 4930507D05Rik, 4930539J05Rik, 4930565N06Rik, 4930579G18Rik, 4930594C11Rik, 4931403G20Rik, 4931406H21Rik, 4931431C16Rik, 4931440J10Rik, 4931440P22Rik, 4933406J10Rik, 4933416M07Rik, 4933422A05Rik, 5031425E22Rik, 5430416N02Rik, 5730408K05Rik, 5830428M24Rik, 6230400D17Rik, 6330407A03Rik,
6330409D20Rik, 6330418K02Rik, 6430550D23Rik, 6430562O15Rik, 6430706D22Rik, 9330020H09Rik, 9430018G01Rik, A530088E08Rik, A630001G21Rik, A730008H23Rik, A830082N09Rik, A930013F10Rik, A930041C12Rik, AA543186, Abca7, Abcb6, Abcf1, Abcf2, Abcf3, Abhd1, Abhd11, Abhd11os, Abhd16a, Abt1, Acaca,
Acad10, Acadvl, Acap1, Acap3, Ackr4, Aco2, Acrbp, Actb, Actg1, Actr1b, Adcy4, Adh5, Adhfe1, Adig, Adnp, Adprh, Adprm, Adrb2, Adrm1, AF357399, Aff1, Ager, AI413582, AI467606, Aifm3,
Aip, Aldh3a2, Aldoa, Alg10, Alg2, Alg3, Alg5, Alkbh3os1, Alkbh4, Alyref, Amdhd2, Amh, Amigo3, Anapc11, Anapc16, Anapc2, Anapc5, Angptl1, Angptl7, Ankrd13d, Ankrd23, Ankrd37, Ankrd49, Ankrd52, Ankrd54,
Ankrd61, Ankzf1, Antkmt, Aoc2, Ap1g2, Ap1m1, Ap2m1, Apbb3, Apobec1, Apobec3, Aprt, Araf, Arel1, Arf6, Arfgap1, Arfgap2, Arhgap15os, Arhgap17, Arhgap27, Arhgap30, Arhgap4, Arhgap45, Arhgdia, Arhgef1, Arhgef18,
Arih2, Arl16, Arl2bp, Armc10, Armc5, Armc6, Armcx5, Ascc1, Ash1l, Astl, Atf4, Atf6b, Atg16l1, Atg16l2, Atg2a, Atg9a, Atic, Atosa, Atp13a1, Atp23, Atp5f1a, Atp5f1b, Atp5f1d, Atp5f1e, Atp5mc3,
Atp5me, Atp5pb, Atp5po, Atp6ap1, Atp6v0b, Atp6v0c, Atp6v0c-ps2, Atp6v1h, Aup1, Aurkaip1, AV051173, Avil, Avpr2, AY074887, B230319C09Rik, B2m, B3galt4, B3gat3, B3gnt4, B3gnt5, B3gnt9, B4galnt1, B4galt2, Babam1, Bacc1,
Bach2, Bag1, Bag5, Baz1a, Baz2a, Bbs1, BC024582, BC024978, BC029214, BC029722, BC037034, BC048609, BC051226, BC051537, BC090627, Bcar3, Bckdk, Bcl10, Bcl11a, Bcl3, Bcl7b, Bcl7c, Bcl9l, Bcs1l, Bend5,
Bicra, Birc2, Birc3, Blnk, Bloc1s2, Bltp2, Bltp3a, Bms1, Brap, Brd8, Brd8dc, Bricd5, Brwd1, Bst2, Btbd6, Btf3, Btg1, Btg2, Btla, Bub3, Bud13, Bud31, C130036L24Rik, C1qbp, C1qtnf12,
C2cd3, C330013E15Rik, C330018D20Rik, C8g, C920009B18Rik, C920021L13Rik, Ca15, Cacna1d, Cacna1e, Cactin, Cad, Cage1, Calhm2, Caml, Camta2, Cant1, Capn1, Capn15, Capn3, Carmil2, Carns1, Cbx8, Ccar2, Ccdc121rt3, Ccdc157,
Ccdc186, Ccdc51, Ccer2, Ccndbp1, Ccng1, Ccnl1, Ccnl2, Cct6a, Cd180, Cd24a, Cd2bp2, Cd52, Cd68, Cd79a, Cd83, Cdc42, Cdc42se1, Cdca4, Cdca5, Cdipt, Cdk11b, Cdk7, Cdkn1b, Cdo1, Cebpzos,
Cend1, Cenpa, Cenpo, Cep135, Cep76, Cep89, Cep95, Cetn3, Cfap141, Cfap97, Cfl1, Cfl2, Cflar, Chad, Chchd1, Chd2, Chd4, Chd8, Cherp, Chkb, Chml, Chmp2a, Chpf2, Chrna10, Chuk,
Ciao1, Cirbp, Ckap5, Clasrp, Cldn15, Cldn25, Clhc1, Clic1, Clic3, Clk1, Clptm1l, Cmpk2, Cmya5, Cnbd2, Cnbp, Cnih2, Cnn2, Cnot12, Cnpy2, Cnst, Cntf, Coa5, Coa7, Coa8, Cog1,
Cog8, Col11a2, Copa, Copb1, Cope, Copg1, Cops6, Cops7b, Cops8, Coq4, Cox14, Cox19, Cox20, Cox4i1, Cox8a, Cox8b, Coxfa4l2, Cpsf2, Cpsf3, Cpsf4, Cpsf7, Cpt1b, Cpt1c, Cptp, Cracr2b,
Creb3, Crip1, Crlf2, Crtc2, Crybg3, Cs, Csad, Csde1, Csnk1a1, Csnk2b, Cstf1, Ctrl, Cul7, Cwc15, Cxcr6, Cxxc1, Cyb561d1, Cyb561d2, Cyb5r1, Cyc1, Cyp26c1, Cyren, Cyrib, Cytip, D030047H15Rik,
D17H6S53E, D4Ertd617e, D730005E14Rik, Dapk3, Daxx, Dcdc2b, Dclre1b, Dctn2, Dctn5, Ddah2, Ddi2, Ddit4, Ddx24, Ddx39b, DEAR1, Dedd2, Dele1, Denr, Depp1, Dgcr2, Dhps, Dhrs1, Dhx16, Dhx37, Dhx58,
Dhx8, Diaph1, Dis3, Dlg1, Dmac2, Dnajb7, Dnajc14, Dnajc5, Dnajc9, Dnase1l2, Dnase2a, Dnd1, Dock2, Donson, Gpt, Dqx1, Drg2, Dtx1, Dtx2, Dtx3, Dus1l, Dus3l, Dusp1, Dusp2, Dvl2,
Dxo, E030018B13Rik, E130304I02Rik, E2f4, E330033B04Rik, Eaf1, Ears2, Ech1, Eci1, Ecm1, Edc4, Edf1, Edrf1, Eef1a1, Eef1g, Efnb3, Egfl8, Eif1, Eif4a1, Eif4a2, Eif4a3, Eif4ebp3, Eif4g1, Eif4g2, Eif4g3,
Elac2, Elf2, Ell3, Elmo3, Elof1, Elovl1, Elp2, Elp3, Emc10, Emc6, Emc8, Emc9, Eme2, Emg1, Eml3, Emp3, Endog, Ensa, Entr1, Entrep3, Eny2, Epb41l4aos, Eral1, Erg28, Ergic3,
Erln, Esrra, Esyt1, Ets1, Etv3, Exoc7, Exoc8, Exosc9, Faap24, Fadd, Fam107b, Fam174c, Fam229a, Fam32a, Fam43a, Fam50a, Fan1, Fastk, Fastkd3, Fau, Fbrs, Fbxl12, Fbxl9, Fbxo21, Fcer1g,
Fchsd1, Fcmr, Fcrla, Fcrl1, Fdx2, Fermt3, Ffar1, Fibp, Ficd, Fiz1, Flad1, Fnbp4, Fndc9, Fos, Foxn3, Foxred1, Foxred2, Frey1, Fsaf1, Fscn3, Ftl1, Ftsj3, Fus, Gabarap, Gadd45b, Gadd45g,
Gadd45gip1, Gal3st1, Galk1, Galnt4, Garin5a, Garre1, Gas5, Gatad2b, Gatc, Gatd3a, Gba1, Gcnt7, Gdap10, Gdi1, Gdpd3, Gem, Get4, Gga3, Ghitm, Ghrl, Gid8, Gimap1, Gimap3, Gimap4, Gimap5,
Gimap6, Gimap8, Gimap9, Gjc2, Glra4, Glyctk, Gm10052, Gm10069, Gm10336, Gm10390, Gm10584, Gm10804, Gm10814, Gm10941, Gm11944, Gm12191, Gm12238, Gm12359, Gm14057, Gm14137, Gm15421, Gm15471, Gm16023, Gm16062, Gm16576,
Gm16675, Gm16793, Gm16861, Gm16907, Gm16973, Gm16982, Gm16998, Gm17066, Gm19395, Gm19897, Gm20337, Gm2518, Gm4285, Gm4566, Gm5617, Gm5643, Gm5801, Gm5901, Gm614, Gm6548, Gm6793, Gm9054, Gmip, Gmppb, Gna13,
Gnai2, Gnl1, Gnl3, Gnpat, Gns, Gosr2, Gpank1, Gpi1, Gpn1, Gpn2, Gpn3, Gpr108, Gpr132, Gpr151, Gpr171, Gpr18, Gpr183, Gpr21, Gpr68, Gprasp1, Gps1, Gps2, Gpx1, Gpx2-ps1, Gpx4,
Grap2, Grcc10, Gtpbp6, Gucd1, Gys1, Gzmm, H2-Ab1, H2-DMb1, H2-DMb2, H2-M3, H2-T23, H2ax, H2bc26, H3f3b, Haao, Hagh, Hbs1l, Ppox, Hdac10, Hdac3, Hdac4, Hdgfl2, Heatr5b, Herpud1, Hes6,
Hgs, Hhex, Higd1b, Higd2a, Hira, Hjurp, Hmces, Hmgn1, Hmgn2, Hnrnpa0, Hnrnpa1, Hnrnpa3, Hnrnpdl, Hnrnph1, Hnrnpm, Hnrnpul2, Hsd11b2, Hsd17b1, Hsd17b10, Hsd17b8, Hsd3b7, Hsf1, Hsf5, Hsp90aa1, Hsp90ab1,
Hspa14, Hspa5, Hspa8, Hspb6, Hspb9, Hspd1, Hspe1, Hvcn1, Hyal2, Hyi, Hyls1, Hyou1, Hypk, Iah1, Icam2, Icam4, Icosl, Ide, Ifi27l2a, Ifi30, Igfals, Igflr1, Ik, Il10ra, Il10rb,
Il11ra1, Il17c, Il18bp, Il4i1, Ilk, Impdh2, Ing4, Ino80e, Insl3, Insyn2b, Ints1, Ints11, Ints5, Ints6, Ip6k2, Ipo4, Iqcc, Iqcg, Iqck, Irak1, Irak2, Irf1, Irf2, Irf3, Irf4,
Irf7, Irf8, Irf9, Irgq, Irs2, Iscu, Isg20l2, Isyna1, Itga10, Itgb1bp1, Itgb1bp2, Itpkb, Itpr3, Itpripl1, Jak3, Jmjd6, Jmjd8, Jrk, Jtb, Jund, Kansl2, Kat5, Kat8, Kcnip2, Kcnj13,
Kcnj14, Kcnk7, Kdelr1, Khnyn, Kif20a, Kif4, Sco1, Klf2, Klhdc3, Klhl17, Kmt2e, Kmt5c, Kpnb1, Kri1, Ktn1, L3mbtl1, Laptm5, Lcat, Lcmt2, Lcor, Ldhal6b, Ldlrad1, Leap2, Lemd2, Lemd3,
Lenep, Leng1, Leng8, Leng9, Limd2, Lime1, Lin37, Llph, Lmf2, Lmln, LOC100504703, LOC106740, Lpgat1, Lrp10, Lrrc18, Lrrc56, Lrrc59, Lrrd1, Lrsam1, Lsm11, Lsm14b, Ltb, Ltn1, LTO1, Ltv1,
Ly6g5b, Lyn, Lynx1, Lypla2, Lztr1, Macf1, Mad2l1bp, Maf1, Bap1, Mak16, Man1a, Man1b1, Manf, Map4k1, Mapda, Mapk12, Mapk1ip1, Mapkapk3, Mavs, Mbd2, Mbd3, Mbd6, Mbnl2, Mboat7, Mcl1,
Mcm5, Mcm7, Mcrs1, Mdp1, Mea1, Meaf6, Med11, Med23, Med24, Med8, Mef2d, Men1, Mepce, Mettl14, Mettl25b, Mettl6, Mettl8, Mfap3, Mfhas1, Mgat4a, Mical1, Micos13, Mideas, Midn, Mien1,
Mif4gd, Mir101a, Mir101b, Mir103-1, Mir103-2, Mir106b, Mir1190, Mir1249, Mir126a, Mir128-1, Mir1306, Mir133a-1, Mir135a-1, Mir140, Mir141, Mir142, Mir144, Mir146, Mir150, Mir15b, Mir16-2, Mir17, Mir17hg, Mir18, Mir181a-1,
Mir181b-1, Mir1839, Mir1843a, Mir1843b, Mir185, Mir186, Mir1894, Mir1896, Mir1898, Mir191, Mir1930, Mir1933, Mir1934, Mir194-1, Mir1949, Mir1955, Mir195a, Mir1960, Mir1964, Mir1982, Mir199a-1, Mir19a, Mir19b-1, Mir200c, Mir207,
Mir20a, Mir215, Mir219a-1, Mir219a-2, Mir23a, Mir23b, Mir24-1, Mir26a-2, Mir26b, Mir27a, Mir27b, Mir29a, Mir29b-2, Mir29c, Mir302a, Mir302b, Mir302c, Mir302d, Mir3057, Mir3060, Mir3061, Mir3062, Mir3064, Mir3066, Mir3068,
Mir3069, Mir3074-1, Mir3074-2, Mir3076, Mir3082, Mir3087, Mir3091, Mir3094, MIR3096B, Mir30b, Mir30c-1, Mir30d, Mir30e, Mir3101, Mir3103, Mir320, Mir324, Mir328, Mir340, Mir343, Mir3473c, Mir3473d, Mir3474, Mir350, Mir3572,
Mir367, Mir374b, Mir374c, Mir378b, Mir3971, Mir421, Mir423, Mir425, Mir451a, Mir466i, Mir497, Mir5046, Mir5104, Mir5113, Mir5114, Mir5121, Mir5132, Mir5134, Mir546, Mir664, Mir678, Mir686, Mir697, Mir7-1, Mir702,
Mir704, Mir719, Mir744, Mir761, Mir762, Mir877, Mir92-1, Mir93, Mir98, Mirlet7a-1, Mirlet7b, Mirlet7c-2, Mirlet7d, Mirlet7f-1, Mirlet7f-2, Mirlet7g, Mknk2, Mlf2, Mllt6, Mlst8, Mmp23, Mob3a, Mocs3, Mgat2, Mov10,
Mpc1l, Mpp4, Mppe1, Mre11a, Mrfap1, Mrgpre, Mrpl12, Mrpl17, Mrpl2, Mrpl20, Mrpl39, Mrpl4, Mrpl49, Mrpl53, Mrpl9, Mrps11, Mrps16, Mrps18b, Mrps18c, Mrps21, Mrps27, Mrps30, Mrps34, Msantd4, Msh4,
Msmp, Mss51, Mta2, Mtarc1, Mtbp, Mtch1, Mterf4, Mtf1, Mtg2, Mtmr12, Mtmr14, Mtmr9, Mtrf1l, Mtrr, Mvp, Mybbp1a, Mybpc2, Mybpc3, Myd88, Mylip, Mylpf, Myo15a, Nadk, Nagpa, Nap1l5,
Naprt, Napsa, Ncaph2, Ncbp2, Ndor1, Ndst1, Ndufa10, Ndufa12, Ndufa2, Ndufa3, Ndufa7, Ndufaf1, Ndufaf3, Ndufaf7, Ndufaf8, Ndufb10, Ndufb8, Ndufb9, Ndufc1, Ndufs3, Ndufs6, Ndufs7, Ndufs8, Nedd9, Neil1,
Nek11, Nelfe, Nemf, Neu1, Neurl2, Neurl3, Neurl4, Nfkb2, Nfkbia, Nfkbid, Nfkbie, Nfya, Ngdn, Ngrn, Nhlrc3, Nhp2, Niban3, Nkiras1, Nlrc3, Nlrc5, Nmnat1, Nmt1, Noa1, Nol6, Nol7,
Nop14, Nop16, Nop2, Nop56, Nop9, Nopchap1, Npff, Npm1, Npm3, Nprl2, Nr1h2, Nr2c2ap, Nr3c1, Nras, Nrde2, Nrn1l, Nscme3l, Nsd2, Nsd3, Nsmce3, Nsun2, Nsun5, Nthl1, Nuak2, Nubp1,
Nubp2, Nudcd1, Nudt17, Nudt22, Nup107, Nxf1, Nxpe4, Ociad1, Oip5os1, Id3, Or1o4, Orai2, Orm2, Os9, Osgep, Otulin, Ovca2, Oxa1l, Pabpn1, Paf1, Pagr1a, Pak2, Palb2, Pam16, Pard6a,
Parp10, Parp3, Parp9, Pars2, Particl, Parvg, Pax5, Pcbp1, Pcgf1, Pcgf6, Pcif1, Pcnx3, Pdap1, Pdcd11, Pdcd2l, Pdf, Pdhb, Pdia2, Pdrg1, Pds5a, Pdzd11, Pebp1, Pecam1, Pet100, Pex11b,
Pfdn5, Pfdn6, Pfn1, Pgam1, Pgam2, Pgls, Pgm3, Pgp, Pgpep1, Phb2, Phf1, Phf11c, Phf23, Phf5a, Phf7, Phykpl, Pibf1, Pigm, Pigo, Pigt, Pigv, Pigw, Pim1, Pim3, Pip4p1, Pip5k1c,
Pip5kl1, Pkig, Pla2g4b, Plekha2, Plekha4, Plekhj1, Plekhn1, Plekho1, Plp2, Plpp5, Pmpca, Pmpcb, Pnldc1, Pnpla8, Pnrc2, Pofut2, Polg2, Polr1h, Polr2a, Polr2k, Pomgnt1, Pop4, Pop7, Pou6f1, Ppan,
Ppib, Ppie, Ppifos, Ppih, Ppil1, Ppil2, Ppil6, Ppip5k1, Ppm1m, Ppp1ca, Ppp1cc, Ppp1r10, Ppp1r11, Ppp1r15a, Ppp1r35, Ppp1r37, Ppp2r2d, Ppp4r1l-ps, Pptc7, Prdm4, Prdx3, Prdx5, Preb, Prelid1, Prkaa1,
Prkcd, Prkcsh, Pkd1, Prkd2, Prkrip1, Prmt5, Prmt6, Prpsap1, Prr22, Prr5, Prr7, Prrc2a, Prss53, Prss8, Psenen, Psma1, Psma4, Psmb10, Psmb3, Psmb4, Psmb5, Psmb6, Psmb7, Psmb8, Psmb9,
Psmc1, Psmc2, Psmc3, Psmc4, Psmc5, Psmc6, Psmd6, Psmd7, Psme1, Psmg1, Psmg2, Psph, Pspn, Ptbp1, Tep1, Ptpn6, Ptpn7, Ptprc, Ptprcap, Ptprv, Ptrhd1, Puf60, Purb, Pwwp3a, Pxdc1,
Pxk, Qars1, Qpctl, Qrich1, Qtrt1, Rab10os, Rab22a, Rab24, Rab25, Rab7, Rabep2, Rabggta, Rabggtb, Rac2, Rac3, Rack1, Rad51b, Ralgps2, Ran, Ranbp1, Ranbp6, Rasal3, Rasgrp2, Rassf7, Rbm15,
Rbm15b, Rbm17, Rbm19, Rbm22, Rbm3, Rbm34, Rbm38, Rbm39, Rbm3os, Rbm4, Rbm42, Rbm5, Rbm7, Rbm8a, Rce1, Rdh5, Rdm1, Recql5, Reep2, Reep4, Rell2, Resf1, Rex1bd, Rflnb, Rftn1,
Rfxap, Rgl2, Rgs2, Ric8a, Rilp, Rin1, Rinl, Ripor2, Rlf, Rmc1, Rmdn3, Rnase6, Zfp36, Rnf181, Rnf187, Rnf214, Rnf215, Rnf225, Rnpepl1, Rnps1, Rpe, Rpl10a, Rpl11, Rpl12, Rpl13,
Rpl14, Rpl15, Rpl17, Rpl18, Rpl19, Rpl21, Rpl23, Rpl24, Rpl26, Rpl27, Rpl28, Rpl29, Rpl30, Rpl31, Rpl32, Rpl34, Rpl35, Rpl35a, Rpl36, Rpl36al, Rpl37, Rpl38, Rpl39, Rpl41, Rpl7a,
Rpl7l1, Rplp0, Rplp1, Rplp2, Rplp2-ps1, Rps10, Rps11, Rps12, Rps13, Rps14, Rps15, Rps16, Rps17, Rps18, Rps19, Rps2, Rps20, Rps21, Rps23, Rps24, Rps25, Rps26, Rps27, Rps27a, Rps27l,
Rps27rt, Rps28, Rps29, Rps3a1, Rps4x, Rps6, Rps6ka4, Rps6kb2, Rps9, Rpusd2, Rpusd3, Rraga, Rrh, Rrp1, Rrp36, Rrp8, Rsl1d1, Rsl24d1, Rsph6a, Rsph9, Rsrp1, Rtca, Rtcb, Rtl6, Rtraf,
Sack1e, Sar1a, Sart3, Sash3, Scand1, Scarna10, Scarna13, Scarna3a, Scarna3b, Scarna6, Scarna8, Scarna9, Scn1b, Scrib, Scx, Scyl1, Sdhaf2, Sebox, Sec61b, Sec61g, Selenoh, Selenok, Selenos, Sell, Senp5,
Serf2, Serinc3, Serpinf2, Setd1a, Setd1b, Setx, Sf3a1, Sf3a2, Sf3a3, Sf3b2, Sf3b3, Sf3b4, Sfpq, Sfr1, Sfxn3, Sfxn4, Sh2b1, Sh2d2a, Sh3bgrl3, Sh3bp5, Sharpin, Shfl, Shkbp1, Shprh, Sidt2,
Siglecg, Sigmar1, Sike1, Sin3b, Sipa1, Sipa1l2, Sirt1, Sirt5, Sirt7, Skic2, Slain1os, Slbp, Slc17a9, Slc23a1, Slc25a1, Slc25a10, Slc25a11, Slc25a2, Slc25a3, Slc25a39, Slc25a4, Slc25a5, Slc26a1, Slc27a3, Slc27a4,
Slc2a4rg-ps, Slc30a1, Slc35e2, Slc37a4, Slc38a1, Slc38a2, Slc39a2, Slc39a3, Slc39a6, Slc39a7, Slc3a2, Slc41a1, Slc4a1ap, Slc52a2, Slc5a5, Slfn2, Slfn5os, Slfnl1, Slmap, Slx1b, Slx4, Slx9, Smarcad1, Smc3, Smim24,
Smim41, Smim5, Smim7, Smpd1, Smpd2, Smu1, Smug1, Snd1, Snhg1, Snhg15, Snhg16, Snhg3, Snhg4, Snhg5, Snhg6, Snhg7, Snhg8, Snhg9, Snip1, Snora15, Snora16a, Snora17, Snora19, Snora20, Snora21,
Snora23, Snora24, Snora28, Snora2b, Snora3, Snora30, Snora31, Snora33, Snora34, Snora36b, Snora41, Snora43, Snora44, Snora52, Snora5c, Snora61, Snora62, Snora64, Snora65, Snora68, Snora69, Snora70, Snora74a, Snora75, Snora78,
Snora7a, Snora81, Snord100, Snord11, Snord110, Snord111, Snord12, Snord15a, Snord15b, Snord16a, Snord17, Snord2, Snord22, Snord23, Snord32a, Snord33, Snord34, Snord35a, Snord35b, Snord38a, Snord42a, Snord42b, Snord45b, Snord45c, Snord47,
Snord49a, Snord49b, Snord4a, Snord52, Snord53, Snord57, Snord58b, Snord65, Snord66, Snord67, Snord68, Snord69, Snord7, Snord70, Snord72, Snord73a, Snord73b, Snord8, Snord82, Snord83b, Snord87, Snord88a, Snord88c, Snord91a, Snord92,
Snord96a, Snord99, Snrpd2, Snrpd3, Snx17, Snx20, Snx22, Snx25, Snx3, Snx5, Acat2, Socs1, Sorl1, Spata25, Spata32, Spcs3, Sphk2, Spi1, Spib, Spmap1, Spmip1, Spmip10, Sprtn, Spryd4, Spsb3,
Srd5a1, Srek1, Srp68, Srp9, Srpk3, Srsf2, Srsf3, Srsf5, Ssbp1, Ssna1, St6galnac4, St6galnac6, Stac3, Stap1, Stk11, Stmn1-rs1, Strada, Strap, Stxbp2, Sult1a1, Sumf2, Sumo2, Supt16, Supt20, Susd2,
Syf2, Syncrip, Syne4, Synrg, Sys1, Syvn1, Szt2, Taf1c, Tagln, Tap2, Tapbp, Tas1r3, Tatdn2, Tbc1d22bos, Tbcel, Tbk1, Tbl3, Tbrg4, Tbx6, Tbxa2r, Tcf3, Tcta, Tedc1, Tent5a, Tepsin,
Tet3, Tex261, Tex54, Tfam, Tfb2m, Tfip11, Tfpt, Tgfb1i1, Tgfbr3l, Tgoln1, Tgoln2, Thada, Themis2, Thoc2l, Thumpd1, Thumpd3, Timm50, Tiparp, Tlcd1, Tln1, Tlr1, Tlr2, Tlr9, Tm6sf2, Tm7sf2,
Tma7, Tmc4, Tmc6, Tmc8, Tmem101, Tmem131l, Tmem134, Tmem167b, Tmem179b, Tmem185b, Tmem200b, Tmem203, Tmem204, Tmem208, Tmem210, Tmem214, Tmem223, Tmem230, Tmem234, Tmem242, Tmem258, Tmem38a, Tmem50b, Tmem81, Tmem86b,
Tmf1, Tmsb4x, Tmub1, Tmub2, Tmx2, Tmx3, Tnfaip1, Tnfrsf13b, Tnfrsf4, Tnk2os, Tomm22, Tomm40, Tomm6, Tonsl, Tprg1l, Trak1, Treml2, Trex1, Trex2, Triap1, Trim14, Trim21, Trim23, Trim25, Trim27,
Trim28, Trim39, Trir, Trmo, Trmt1, Trmt10c, Trmt112, Trp53i11, Trp53inp1, Trp53tg5, Trub2, Tspan13, Tspan31, Tspan32, Tsr1, Tssk3, Tstd1, Ttc13, Ttc36, Ttc4, Ttc9c, Tti1, Ttpal, Ttyh2, Tuba4a,
Tubb4b, Tubb5, Tubg1, Tubgcp4, Tubgcp5, Tubgcp6, Tufm, Tug1, Tusc2, Tut1, Txk, Txlna, Txn2, Txnl4a, Tysnd1, U2af1l4, Ubap1l, Ubc, Ube2c, Ube2d3, Ube2g2, Ube2m, Ube2q1, Ube2s, Ube2z,
Ube4a, Ubfd1, Ubl5, Ubl7, Ubqln2, Ubqln4, Ubxn1, Ubxn6, Uckl1, Uckl1os, Ufl1, Unc45a, Unc50, Unc93b1, Unkl, Upf3a, Uqcr11, Usb1, Use1, Usf1, Usf2, Usp19, Usp21, Usp40, Usp48,
Utp25, Utp3, Utp6, Uvssa, Vamp1, Vamp2, Vamp8, Vars1, Vasn, Vav1, Vcpip1, Vcpkmt, Vdac2, Vim, Vps13d, Vps51, Vps52, Was, Wbp2, Wdfy4, Wdr1, Wdr6, Wfikkn1, Wnk4, Xab2,
Xaf1, Xbp1, Xpc, Xrcc1, Xtbd1, Ybx1, Yipf1, Yipf2, Yipf3, Yipf5, Yod1, Ypel3, Ythdc2, Ythdf1, Ythdf2, Yy2, Zbed6, Zbp1, Zbtb11os1, Zbtb24, Zbtb37, Zbtb47, Zbtb6, Zbtb9, Zc2hc1b,
Zc3h10, Zc3hc1, Zcchc17, Zfand2a, Zfand2b, Zfas1, Zfp12, Zfp287, Zfp36l1, Zfp36l2, Zfp39, Zfp41, Zfp46, Zfp524, Zfp553, Zfp568, Zfp579, Zfp606, Zfp637, Zfp646, Zfp652, Zfp654, Zfp655, Zfp668, Zfp68,
Zfp689, Zfp74, Zfp740, Zfp746, Zfp771, Zfp775, Zfp821, Zfp831, Zfp84, Zfp865, Zfp866, Zfpl1, Zglp1, Zkscan14, Zkscan17, Zmat2, Zmiz2, Znfx1, Zranb1, Zscan29, Zup1, Zwint
